Atrial septal defect ostium primum
Homo sapiens, Enrichr library Rare Diseases GeneRIF ARCHS4 Predictions

Set type: genes associated with a disease
Resource: https://www.ncbi.nlm.nih.gov/gene/about-generif

Genes (199):
EXT1 NDST1 DES RAB11FIP5 ADCY5 RP11-415I12.2 MYO1C FKBP10 CHRM2 NID1 CKMT2 CLIC4 SERPINH1 LAMC1 LMOD2 MYL9 TRIO COL18A1 MXRA7 HEG1 CRIM1 CTNND1 PALLD MFN2 TPM2
ANO6 PDE4DIP MAP4 LDB3 SRL CMYA5 HHATL LIMS2 ATN1 NID2 PARVA THSD4 ADPRHL1 CKAP4 XIRP1 TEAD3 LRP1 ACTN1 ARHGEF11 MPRIP TIMP2 H6PD LAMB1 MYL4 KIF13A
SUPT6H POPDC2 ZBTB47 COL5A1 MAST2 HRC ADCY6 HSPB7 SNTA1 DOCK6 SPTBN1 ALPK2 ACTN2 MYH6 HSPB3 SORBS1 OGDH RBM24 TNNT2 NOMO1 MYO18A PXDC1 PALM2AKAP2 ZC3H7B SMTN
CSRP3 TAOK2 MEGF8 ITGA7 LAMB2 MYOZ2 SMYD1 PXDN EFEMP2 FNDC3B MYOM2 MYOM3 SYNPO SETD7 SH3PXD2A FABP3 PTPN21 PACSIN3 ZCCHC24 SCN5A TANC1 JCAD NCOR2 SAMD4A PGM5
TRIP10 BCAR1 ATP2A2 CTNNA3 FSTL1 ADGRA2 GPC1 SELENON MYOM1 SNX33 KANK2 HDLBP CORO6 EPAS1 UBR4 CDC42BPB MYL3 COL16A1 RHOQ SKI RYR2 LAMA2 LMO7 SASH1 SLC20A2
HSPB8 INPPL1 MYZAP OBSCN SVIL TNS2 ARHGAP35 NMRK2 AMOTL1 FHL2 CASQ2 ALPK3 MYBPC3 PLN PKP2 DAB2IP ARHGEF17 PDGFRB STYXL2 PTP4A3 EHD2 SYNPO2L PPP1R12B PRKACA NKX2-5
MYO18B NEBL FHOD3 MYL7 HSPG2 AC013461.1 KIRREL1 ANKRD1 KIF1C NFE2L1 TEAD1 MYOCD TOM1L2 UNC45B SPEG TNNC1 TMEM63B ABL1 PDLIM5 PTK7 JPH2 NPY6RP DVL3 ANKRD52 HSPB6
TSPAN9 MMP15 SLC12A4 CNOT12 MYH7 ARHGAP31 TBX5 ATRN DAG1 CTNNA1 SMPX SLC41A1 TECRL MRC2 TTN COL4A2 TNS1 ATP2B4 TCAP MB NFIC RRBP1 FYCO1 PTPRM
